GO term: multi-pass transmembrane protein insertion into ER membrane
Species: Danio rerio
Database: Gene Ontology annotations
Description: A process of protein insertion of multi-pass membrane proteins into the endoplasmic reticulum (ER) membrane. Insertion of multi-pass membrane proteins is mediated by the multi-pass translocon complex and takes place following membrane insertion of the first few transmembrane segments of proteins by the SEC61 complex to promote insertion of subsequent transmembrane regions.
Identifier: GO:0160063
Parent terms: is a protein insertion into ER membrane
Aspect: biological process
Evidence codes: IBA biological aspect of ancestor; IEA electronic annotation; ISS sequence or structural similarity

Genes annotated directly (5):
- ccdc47 (coiled-coil domain containing 47): involved in, ISS; IBA
- ncln (nicalin): involved in, ISS
- nomo (nodal modulator): involved in, IEA
- tmco1 (transmembrane and coiled-coil domains 1): involved in, ISS
- tmem147 (transmembrane protein 147): involved in, ISS
